Organism: Homo sapiens
Source: Enrichr library ARCHS4 TFs Coexp
Set type: genes whose expression correlates most with the named gene across public RNA-seq samples
Resource: http://amp.pharm.mssm.edu/archs4

Genes (299):
ABI2, ACTL6B, ADAM22, ADAM23, ADCY1, ADCY5, ADD2, ADGRB2, ADGRL1, ADGRL3, ADRA2A, AFF2, AFF3, AGAP1, AJAP1, AKAP11, AKAP9, AKT3, ANK2, ANK3, ANKRD36, ANKRD36C, ANKRD50, ANKS1B, APBA1,
APC, APC2, ARHGAP20, ARHGAP21, ARHGEF7, ARHGEF9, ARNT2, ARPP21, ASTN1, ASXL3, ATCAY, ATP8A2, ATP9A, B3GAT1, BHLHE22, BLTP1, BMPR2, BRSK1, BRSK2, BSN, C11orf87, C4orf50, CACNA1E, CACNA2D1, CADM2,
CALM1, CAMKV, CAMSAP2, CCDC88A, CCSER1, CDH4, CDK5R1, CDKL5, CELF2, CELF3, CELSR3, CEP170, CHD5, CHL1, CHRDL1, CHRNB2, CLASP1, CLASP2, CLCN4, CLVS2, CNKSR2, CNR1, CNTN1, CORO2B, CRACD,
CRMP1, CSMD1, CSMD2, CSRNP3, CTIF, CTNNA2, CTNND2, CTTNBP2, CUX2, DAB1, DCHS1, DCLK1, DCLK2, DCX, DGKI, DLG2, DLG4, DLGAP1, DNAAF9, DNAJC6, DOCK3, DOK6, DPP6, DPYSL3, DPYSL5,
DYNC1H1, DYNC1I1, ELAVL2, ELAVL3, ELMOD1, ENC1, EPHA5, EPHA6, FAM131B, FAM168A, FAM219A, FAT3, FAT4, FAXC, FLRT2, FRMD4A, FRMPD4, FRRS1L, FRY, FUT9, GABRA4, GDI1, GLRA2, GNAO1, GNAQ,
GPRIN1, GRIA2, GRM5, GRM7, GUCY1A2, HECTD4, HECW1, HIVEP2, HPCAL4, HS6ST3, ILDR2, INA, ITSN1, JPH4, KALRN, KCNH5, KCNQ2, KHDRBS3, KIAA0408, KIAA1549, KIAA1549L, KIDINS220, KIF1A, KIF1B, KIF21A,
KIF21B, KIF26B, KIF3A, KIF3C, KIF5C, LHFPL4, LMTK3, LONRF2, LRFN2, LRRC7, LRRTM2, LSAMP, MACF1, MAP1A, MAP1B, MAP2, MAPK8, MAPK8IP1, MAPT, MEF2C, MEIS2, MN1, MPPED1, MRAS, MTCL2,
MTCL3, MYO5A, MYT1L, NAV1, NAV3, NBEA, NCAM1, NCAN, NCS1, NDFIP1, NEO1, NFASC, NKAIN2, NMNAT2, NPTXR, NRCAM, NRXN2, NRXN3, NSG2, NTRK3, NYAP1, OPCML, PAFAH1B1, PAK3, PALM,
PBX1, PCDH10, PCLO, PEG3, PIK3R1, PIP4K2B, PKIA, PKNOX2, PLCB1, PLCXD2, PLPPR4, PLPPR5, PLXNA2, POU3F3, PPFIA2, PPM1L, PPP2R2B, PRKCE, PRSS51, PSD3, PTPRD, PTPRO, PTPRS, R3HDM1, RAB3A,
RAB6B, RBFOX1, RBFOX2, RIMBP2, RIMS1, RIMS4, ROBO1, ROBO2, RORB, RP3-403A15.5, RTN4, RUFY3, RUSC2, SATB2, SCN2A, SCN3A, SCN3B, SCN8A, SEPTIN3, SEPTIN5, SETBP1, SGIP1, SHC3, SHTN1, SLC44A5,
SLC4A3, SLC8A1, SLIT1, SLITRK1, SNAP91, SOBP, SORBS1, SORCS3, SOX5, SPIRE1, SPTAN1, SPTBN1, SRCIN1, SRGAP3, ST8SIA5, STMN2, STXBP1, SV2A, SYNJ1, SYT1, SYT11, SYT16, TANC2, TAOK1, TCF4,
TENM4, THRA, TMEM132B, TMEM151B, TMEM178B, TMOD2, TNR, TRIM2, TRIM67, TRPC5, TTBK1, TTC3, TTLL7, UNC13A, WDFY3, XKR4, YWHAG, ZBTB18, ZEB2, ZNF385D, ZNF608, ZNF704, ZNF804A, ZNF91

Gene set: PLXNA4 human tf ARCHS4 coexpression
